Disease: immunodeficiency 113
Species: Homo sapiens
Database: Alliance of Genome Resources disease annotations
Description: A primary immunodeficiency disease that is characterized by recurrent infections and usually show features of autoimmunity and autoinflammation, such as hemolytic anemia, thrombocytopenia, hepatosplenomegaly, leukocytosis, neutrophilia, and elevated acute phase reactants, and that has material basis in homozygous mutation in the ARPC5 gene on chromosome 1q25.
Identifier: DOID:0051056
Synonyms: IMMUNODEFICIENCY 113 WITH AUTOIMMUNITY AND AUTOINFLAMMATION
Parent terms: is a autosomal recessive disease; is a primary immunodeficiency disease
Evidence codes: IAGP association of genotype and phenotype

Associated genes (1):
- ARPC5 (actin related protein 2/3 complex subunit 5): implicated, IAGP
